microRNA set: establishment of protein localization to endoplasmic reticulum (GO:0072599)
Species: Mus musculus
Database: miEAA, GO Annotations indirect mature

microRNAs (7):
mmu-miR-185-5p, mmu-miR-425-5p, mmu-miR-3473a, mmu-miR-1943-5p, mmu-miR-882, mmu-miR-17-5p, mmu-miR-883b-5p
